# PMC7086359 F6

Organism: Homo sapiens
Source: Enrichr library PFOCR Pathways 2023
Set type: genes read from a pathway figure of a published paper
Resource: https://pfocr.wikipathways.org/

Genes (18):
- PGK1 (phosphoglycerate kinase 1)
- GPI (glucose-6-phosphate isomerase)
- CTRL (chymotrypsin like)
- PDK1 (pyruvate dehydrogenase kinase 1)
- PGAM1 (phosphoglycerate mutase 1)
- GAPDH (glyceraldehyde-3-phosphate dehydrogenase)
- ENO1 (enolase 1)
- ALDOA (aldolase, fructose-bisphosphate A)
- PIGQ (phosphatidylinositol glycan anchor biosynthesis class Q)
- SLC2A1 (solute carrier family 2 member 1)
- PKM (pyruvate kinase M1/2)
- HK2 (hexokinase 2)
- PFKP (phosphofructokinase, platelet)
- GAPDH-PS15
- HIF1A (hypoxia inducible factor 1 subunit alpha)
- TKT (transketolase)
- ENO3 (enolase 3)
- ENO1B

Study: PMC7086359
